Disease: nephronophthisis 20
Species: Danio rerio
Database: Alliance of Genome Resources disease annotations
Description: A nephronophthisis that has material basis in homozygous or compound heterozygous mutation in the MAPKBP1 gene on chromosome 15q15.
Identifier: DOID:0111127
Synonyms: MAPKBP1-RELATED CONDITION; NPHP20
Parent terms: is a nephronophthisis
Evidence codes: IEA electronic annotation

Associated genes (1):
- mapkbp1 (mitogen-activated protein kinase binding protein 1): implicated via orthology, IEA based on MAPKBP1 (Hsa)
